Pseudantechinus ningbing: curated Gene Ontology annotations
Source: UniProt-GOA
Evidence codes: ISS sequence or structural similarity

mitochondrial inner membrane (cellular component, GO:0005743)
- MT-CYB (Cytochrome b): located in, ISS
